Organism: Homo sapiens
Source: Gene Ontology annotations
Aspect: molecular function
Evidence codes: IBA biological aspect of ancestor; IDA direct assay; IEA electronic annotation; NAS non-traceable author statement; TAS traceable author statement

Genes annotated directly (9):
- CARNMT1 (carnosine N-methyltransferase 1): enables, IDA PMID:29463897; IEA
- LCMT1: enables, TAS PMID:10600115
- PRMT7: enables, IDA PMID:15044439
- HEMK2: enables, IBA
- SUV39H1: enables, IDA PMID:10949293
- MEPCE (methylphosphate capping enzyme): enables, IDA PMID:17643375
- COMTD1 (catechol-O-methyltransferase domain containing 1): enables, IBA
- PRMT8: enables, IDA PMID:16051612
- DCPH1 (damage control phosphatase 1): enables, IDA PMID:25732820

Genes annotated directly: enables, IEA (29):
ALKBH8 BUD23 EEF1AKMT1 EEF1AKMT4 EMG1 FTSJ1 HEMK1 INMT METTL14 METTL4 METTL5 METTL8 MRM1 MRM3 NDUFAF5 NNMT NOP2 NSUN3 NSUN4 PEMT SPOUT1 TARBP1 THUMPD3 TMT1A TMT1B
TPMT TRMT11 TRMT9B ZCCHC4

Shown not to apply (2):
- DCPH1 : enables, IDA PMID:32682077
- PCMTD1 (protein-L-isoaspartate (D-aspartate) O-methyltransferase domain containing 1)

Complexes and other annotated entities (2):
- BUD23-TRM112 methyltransferase complex: enables, NAS PMID:25851604
- HEMK2: enables, IBA

Further genes annotated to more specific terms (130):
- ANTKMT
- AS3MT
- ASH1L
- ASMT (acetylserotonin O-methyltransferase)
- ATPSCKMT (ATP synthase c subunit lysine N-methyltransferase)
- CAMKMT (calmodulin-lysine N-methyltransferase)
- CARM1
- COMT (catechol-O-methyltransferase)
- COQ3
- CSKMT
- DIMT1
- DNMT1
- DNMT3A
- DNMT3B
- DOT1L
- DPH5 (diphthamide biosynthesis 5)
- EEF1AKMT2
- EEF1AKMT3
- EEF2KMT
- EHMT1
- EHMT2
- ETFBKMT
- EZH1 (enhancer of zeste 1 polycomb repressive complex 2 subunit)
- EZH2 (enhancer of zeste 2 polycomb repressive complex 2 subunit)
- FAM86B1 (family with sequence similarity 86 member B1 (gene/pseudogene))
- FAM86B2 (family with sequence similarity 86 member B2)
- FBL (fibrillarin rRNA 2'-O-methyltransferase)
- FBLL1 (fibrillarin like rRNA 2'-O-methyltransferase 1)
- FBXO11 (F-box protein 11)
- FDXACB1 (ferredoxin-fold anticodon binding domain containing 1)
- FTSJ3 (FtsJ RNA 2'-O-methyltransferase 3)
- GAMT (guanidinoacetate N-methyltransferase)
- GNMT (glycine N-methyltransferase)
- HNMT (histamine N-methyltransferase)
- HPD (4-hydroxyphenylpyruvate dioxygenase)
- ICMT
- JARID2 (jumonji and AT-rich interaction domain containing 2)
- KMT2A
- KMT2B
- KMT2C
- KMT2D
- KMT5A
- KMT5B
- KMT5C
- LRTOMT (leucine rich transmembrane and O-methyltransferase domain containing)
- MECOM (MDS1 and EVI1 complex locus)
- METTL1
- METTL13
- METTL15
- METTL15P1
- METTL16
- METTL18
- METTL21A
- METTL21C
- METTL22
- METTL23
- METTL25B
- METTL2A
- METTL2B
- METTL3
- METTL6
- METTL9
- MRM2
- NDUFAF7 (NADH:ubiquinone oxidoreductase complex assembly factor 7)
- NSD1 (nuclear receptor binding SET domain protein 1)
- NSD2 (nuclear receptor binding SET domain protein 2)
- NSD3 (nuclear receptor binding SET domain protein 3)
- NSUN2
- NSUN5
- NSUN6
- NTMT1 (N-terminal Xaa-Pro-Lys N-methyltransferase 1)
- NTMT2 (N-terminal Xaa-Pro-Lys N-methyltransferase 2)
- PCIF1 (phosphorylated CTD interacting factor 1)
- PCMT1 (protein-L-isoaspartate (D-aspartate) O-methyltransferase)
- PCMTD1 (protein-L-isoaspartate (D-aspartate) O-methyltransferase domain containing 1)
- PCMTD2 (protein-L-isoaspartate (D-aspartate) O-methyltransferase domain containing 2)
- PNMT (phenylethanolamine N-methyltransferase)
- PRDM16 (PR/SET domain 16)
- PRDM2 (PR/SET domain 2)
- PRDM6 (PR/SET domain 6)
- PRDM7 (PR/SET domain 7)
- PRDM8 (PR/SET domain 8)
- PRDM9 (PR/SET domain 9)
- PRMT1
- PRMT2
- PRMT3
- PRMT5
- PRMT6
- PRMT9
- RNMT
- RRP8 (ribosomal RNA processing 8)
- SETBP1 (SET binding protein 1)
- SETD1A
- SETD1B
- SETD2
- SETD3
- SETD4 (SET domain containing 4)
- SETD5 (SET domain containing 5)
- SETD6
- SETD7
- SETD9 (SET domain containing 9)
- SETDB1
- SETDB2
- SETMAR
- SMYD1 (SET and MYND domain containing 1)
- SMYD2 (SET and MYND domain containing 2)
- SMYD3 (SET and MYND domain containing 3)
- SMYD4 (SET and MYND domain containing 4)
- SMYD5 (SMYD family member 5)
- SUV39H2
- TFB1M (transcription factor B1, mitochondrial)
- TFB2M (transcription factor B2, mitochondrial)
- TGS1 (trimethylguanosine synthase 1)
- THUMPD2
- TP53BP1 (tumor protein p53 binding protein 1)
- TRDMT1
- TRMO
- TRMT1
- TRMT10A
- TRMT10B
- TRMT10C
- TRMT13
- TRMT1L
- TRMT2A
- TRMT2B
- TRMT5
- TRMT61A
- TRMT61B
- VCPKMT
- WDR5 (WD repeat domain 5)

GO term: S-adenosylmethionine-dependent methyltransferase activity
Catalysis of the transfer of a methyl group from S-adenosyl-L-methionine to a substrate.
Identifier: GO:0008757
Synonyms: S-adenosyl methionine-dependent methyltransferase activity; SAM-dependent methyltransferase activity
Parent terms: is a methyltransferase activity
Child terms with annotated genes: phosphatidyl-N-methylethanolamine N-methyltransferase activity (1); DNA (cytosine-5-)-methyltransferase activity (3); phenylethanolamine N-methyltransferase activity (1); phosphatidylethanolamine N-methyltransferase activity (1); protein C-terminal S-isoprenylcysteine carboxyl O-methyltransferase activity (1); protein-L-isoaspartate (D-aspartate) O-methyltransferase activity (3); thioether S-methyltransferase activity (1); nicotinamide N-methyltransferase activity (1); thiopurine S-methyltransferase activity (1); mRNA methyltransferase activity (13); rRNA methyltransferase activity (26); site-specific DNA-methyltransferase (adenine-specific) activity (2); polyprenyldihydroxybenzoate methyltransferase activity (1); catechol O-methyltransferase activity (2); arginine N-methyltransferase activity (12); lysine N-methyltransferase activity (63); tRNA (guanine) methyltransferase activity (12); tRNA (adenine) methyltransferase activity (5); tRNA (cytidine) methyltransferase activity (10); acetylserotonin O-methyltransferase activity (1); glycine N-methyltransferase activity (1); protein-L-histidine N-tele-methyltransferase activity (2); protein C-terminal leucine carboxyl O-methyltransferase activity (1); thiol S-methyltransferase activity (2); tRNA (uracil(54)-C5)-methyltransferase activity, S-adenosyl methionine-dependent (2); guanidinoacetate N-methyltransferase activity (1); carnosine N-methyltransferase activity (1); amine N-methyltransferase activity (1); pyridine N-methyltransferase activity (1); arsenite methyltransferase activity (2); protein-glutamine N-methyltransferase activity (4); histamine N-methyltransferase activity (1); 3-demethylubiquinol 3-O-methyltransferase activity (1); RNA cap trimethylguanosine synthase activity (1); N-terminal protein N-methyltransferase activity (2); protein-cysteine methyltransferase activity (2); protein-L-histidine N-pros-methyltransferase activity (2); 3-demethylubiquinone 3-O-methyltransferase activity (1); diphthine methyl ester synthase activity (1); RNA 5'-gamma-phosphate methyltransferase activity (1)
